Organism: Rattus norvegicus
Source: Gene Ontology annotations
Aspect: biological process
Evidence codes: IEA electronic annotation; ISO sequence orthology

Genes annotated directly (3):
- Arhgef5 (Rho guanine nucleotide exchange factor 5): acts upstream of or within, ISO
- Ccl19 (C-C motif chemokine ligand 19): involved in, ISO
- Ccr7 (C-C motif chemokine receptor 7): involved in, IEA; ISO

GO term: myeloid dendritic cell chemotaxis
The movement of a myeloid dendritic cell in response to an external stimulus.
Identifier: GO:0002408
Parent terms: is a dendritic cell chemotaxis; is a myeloid leukocyte migration
